Gene list: Delta-Beta Thalassemia
Species: Homo sapiens
Database: Harmonizome dataset DisGeNET Gene-Disease Associations
Link: https://www.disgenet.org/browser/0/1/0/C0271985
Set type: disease
Association: gene-disease associations curated from genetic association studies
Measurement: genetic association by data aggregation from genome-wide association and other genetic association studies

Genes (10):
- HBB (hemoglobin subunit beta)
- HBD (hemoglobin subunit delta)
- GATA1 (GATA binding protein 1)
- HBA2 (hemoglobin subunit alpha 2)
- HBA1 (hemoglobin subunit alpha 1)
- HBG1 (hemoglobin subunit gamma 1)
- YY1 (YY1 transcription factor)
- PSMB6 (proteasome 20S subunit beta 6)
- DLL1 (delta like canonical Notch ligand 1)
- HBG2 (hemoglobin subunit gamma 2)
